Organism: Mus musculus
Source: Enrichr library MGI Mammalian Phenotype 2017
Set type: genes associated with a phenotype

Genes (43):
- Dcc (DCC netrin 1 receptor)
- Akap12 (A kinase anchor protein 12)
- Asl (argininosuccinate lyase)
- Bnip3l (BCL2/adenovirus E1B interacting protein 3-like)
- Cbl (Cbl proto-oncogene)
- Cd200 (CD200 molecule)
- Chd2 (chromodomain helicase DNA binding protein 2)
- Epb41 (erythrocyte membrane protein band 4.1)
- Fads2 (fatty acid desaturase 2)
- Flt3 (FMS-like tyrosine kinase 3)
- Foxp3 (forkhead box P3)
- Hbb (hemoglobin beta chain complex)
- Hbb-b1 (hemoglobin, beta adult major chain)
- Hk1 (hexokinase 1)
- Il2 (interleukin 2)
- Jak2 (Janus kinase 2)
- Lgals2 (lectin, galactose-binding, soluble 2)
- Myb (Myb proto-oncogene, transcription factor)
- Mybl1 (Myb proto-oncogene like 1)
- Nabp2 (nucleic acid binding protein 2)
- Nfkb2 (nuclear factor of kappa light polypeptide gene enhancer in B cells 2, p49/p100)
- Nmnat3 (nicotinamide nucleotide adenylyltransferase 3)
- Pgm3 (phosphoglucomutase 3)
- Prdx2 (peroxiredoxin 2)
- Prkab1 (protein kinase, AMP-activated, beta 1 non-catalytic subunit)
- Prkag1 (protein kinase, AMP-activated, gamma 1 non-catalytic subunit)
- Procr (protein C receptor, endothelial)
- Ptpn2 (protein tyrosine phosphatase, non-receptor type 2)
- Ptprc (protein tyrosine phosphatase receptor type C)
- Rasa3 (RAS p21 protein activator 3)
- Relb (Relb proto-oncogene, NFKB subunit)
- Ripk1 (receptor (TNFRSF)-interacting serine-threonine kinase 1)
- Sh3bp2 (SH3-domain binding protein 2)
- Slc4a4 (solute carrier family 4 (anion exchanger), member 4)
- Socs1 (suppressor of cytokine signaling 1)
- Sos1 (SOS Ras/Rac guanine nucleotide exchange factor 1)
- Sptb (spectrin beta, erythrocytic)
- Stim1 (stromal interaction molecule 1)
- Tnfsf11 (tumor necrosis factor (ligand) superfamily, member 11)
- Tnip1 (TNFAIP3 interacting protein 1)
- Uros (uroporphyrinogen III synthase)
- Vhl (von Hippel-Lindau tumor suppressor)
- Zfpm1 (zinc finger protein, multitype 1)

Gene set: MP:0008476 increased spleen red pulp amount
